# negative regulation of transmembrane receptor protein serine/threonine kinase signaling pathway

Organism: Gallus gallus
Source: Gene Ontology annotations
Aspect: biological process
Evidence codes: IEA electronic annotation

Any process that decreases the rate, frequency, or extent of the series of molecular signals generated as a consequence of a transmembrane receptor serine/threonine kinase binding to its physiological ligand.

Genes annotated directly (1):
- INTS9 (integrator complex subunit 9): involved in, IEA

Further genes annotated to more specific terms (63):
STRAP TRIM33 CRKL PRDM16 FBN1 SMURF2 ZNF451 VASN SMAD6 LOC693258 SIRT1 INHBA ATVR1 TNFAIP6 ADAM17 STUB1 CHRDL1 BGN NOG2 SPRED1 CER1 SHH TMEM53 SKI WFIKKN1
VWC2L DACT2 A0A8V0YA64 CILP GPR155 SOST WFIKKN2 SKOR1 SORL1 HTRA3 SPRY2 CD109 GREM1 RBPMS2 NOG LRP2 CHRD PMEPA1 BAMBI LEMD3 SPRY1 INHA NOTCH1 SKIL CHRDL2
VEPH1 LDLRAD4 FBN2 BCL9L HIPK2 VWC2 SOSTDC1 ADAMTSL2 CIDEA SPG20 FST FSTL3 OVOL3

Identifier: GO:0090101
Synonyms: negative regulation of transmembrane receptor protein serine/threonine kinase signalling pathway
Parent terms: is a negative regulation of signal transduction; is a regulation of transmembrane receptor protein serine/threonine kinase signaling pathway
Regulates: negatively regulates cell surface receptor protein serine/threonine kinase signaling pathway
Child terms with annotated genes: negative regulation of transforming growth factor beta receptor signaling pathway (33); negative regulation of BMP signaling pathway (32); negative regulation of activin receptor signaling pathway (9); negative regulation of SMAD protein signal transduction (8)
